Organism: Homo sapiens
Source: DSigDB
Evidence: PubChem bioassay activity

Targets (3):
- AHR (aryl hydrocarbon receptor)
- NCF1 (neutrophil cytosolic factor 1)
- WEE1 (WEE1 G2 checkpoint kinase)

Compound: Indirubin
